positive regulation of R7 cell differentiation
Drosophila melanogaster, Gene Ontology annotations

Any process that activates or increases the frequency, rate or extent of R7 cell differentiation.

Identifier: GO:0045678
Synonyms: positive regulation of R7 differentiation; up regulation of R7 differentiation; up-regulation of R7 differentiation; upregulation of R7 differentiation
Parent terms: is a regulation of R7 cell differentiation; is a positive regulation of compound eye photoreceptor cell differentiation
Regulates: positively regulates R7 cell differentiation
Aspect: biological process
Evidence codes: IGI genetic interaction; IMP mutant phenotype

Genes annotated directly (3):
- Mcm10 (Minichromosome maintenance 10): involved in, IMP PMID:24686397
- RasGAP1 (Ras GTPase activating protein 1): involved in, IGI with alph PMID:16600208
- Nf-YB (Nuclear factor Y-box B): involved in, IMP PMID:23470843
